Organism: Caenorhabditis elegans
Source: WormEnrichr library GO Molecular Function GeneRIF
Set type: genes linked to the term through PubMed papers that mention both

Genes (17):
- acl-8 (Phospholipid/glycerol acyltransferase domain-containing protein)
- acl-9 (Phospholipid/glycerol acyltransferase domain-containing protein)
- bar-1 (Beta-catenin/armadillo-related protein 1)
- bus-18 (Lysophosphatidylinositol acyltransferase 10)
- cup-4 (Acetylcholine receptor-like protein cup-4)
- eff-1 (Protein kinase domain-containing protein)
- gar-3 (Muscarinic acetylcholine receptor gar-3)
- gon-2 (LSDAT_euk domain-containing protein;Transient receptor potential channel)
- gspd-1 (Glucose-6-phosphate 1-dehydrogenase)
- gtl-1 (TRPM SLOG domain-containing protein)
- ipla-1 (Intracellular phospholipase A1)
- ksr-1 (Kinase suppressor of Ras A)
- lin-45 (Raf homolog serine/threonine-protein kinase)
- nca-2 (Ion transport domain-containing protein)
- pdhk-2 (putative)
- rho-1 (Ras-like GTP-binding protein rhoA)
- vig-1 (Hyaluronan/mRNA-binding protein domain-containing protein)

Set: phospholipase activity (GO:0004620)
